Organism: Canis lupus familiaris
Source: Gene Ontology annotations
Aspect: biological process
Evidence codes: IBA biological aspect of ancestor; IEA electronic annotation

Genes annotated directly: involved in, IEA (57):
- A0A8I3S159
- AXL (AXL receptor tyrosine kinase)
- BCAR1 (BCAR1 scaffold protein, Cas family member)
- BLNK (B cell linker)
- CASS4 (Cas scaffold protein family member 4)
- CLNK (cytokine dependent hematopoietic cell linker)
- CSF1 (colony stimulating factor 1)
- DOK1 (docking protein 1)
- DOK2 (docking protein 2)
- DOK3 (docking protein 3)
- DOK4 (docking protein 4)
- DOK6 (docking protein 6)
- EFS (embryonal Fyn-associated substrate)
- EGFR (epidermal growth factor receptor)
- EPHA10 (EPH receptor A10)
- EPHA3 (EPH receptor A3)
- EPHA4 (EPH receptor A4)
- EPHA5 (EPH receptor A5)
- EPHA7 (EPH receptor A7)
- EPHA8 (EPH receptor A8)
- EPHB2 (EPH receptor B2)
- EPHB3 (EPH receptor B3)
- EPHB4 (EPH receptor B4)
- EPHB6 (EPH receptor B6)
- ERBB2 (erb-b2 receptor tyrosine kinase 2)
- ERBB3 (erb-b2 receptor tyrosine kinase 3)
- ERBB4 (erb-b2 receptor tyrosine kinase 4)
- FGFR1 (fibroblast growth factor receptor 1)
- FGFR2 (fibroblast growth factor receptor 2)
- FGFR3 (fibroblast growth factor receptor 3)
- FGFR4 (fibroblast growth factor receptor 4)
- FLT1 (fms related receptor tyrosine kinase 1)
- FLT3 (fms related receptor tyrosine kinase 3)
- FLT4 (fms related receptor tyrosine kinase 4)
- FRS2 (fibroblast growth factor receptor substrate 2)
- FRS3 (fibroblast growth factor receptor substrate 3)
- GAB2 (GRB2 associated binding protein 2)
- IGF1R (insulin like growth factor 1 receptor)
- INSR (insulin receptor)
- INSRR (insulin receptor related receptor)
- IRS2 (insulin receptor substrate 2)
- KDR (kinase insert domain receptor)
- KIT (KIT proto-oncogene, receptor tyrosine kinase)
- MUSK (muscle associated receptor tyrosine kinase)
- NTRK2 (neurotrophic receptor tyrosine kinase 2)
- PTK2B (protein tyrosine kinase 2 beta)
- RET (ret proto-oncogene)
- ROR2 (receptor tyrosine kinase like orphan receptor 2)
- SAMD12 (sterile alpha motif domain containing 12)
- SH2B1 (SH2B adaptor protein 1)
- SH2B2 (SH2B adaptor protein 2)
- SH2B3 (SH2B adaptor protein 3)
- SHC1 (SHC adaptor protein 1)
- STAP1 (signal transducing adaptor family member 1)
- TEK (TEK receptor tyrosine kinase)
- TRADD (TNFRSF1A associated via death domain)
- TYRO3 (TYRO3 protein tyrosine kinase)

Genes annotated directly: involved in, IBA; IEA (16):
- BDNF (brain derived neurotrophic factor)
- DOK5 (docking protein 5)
- LCP2 (lymphocyte cytosolic protein 2)
- MERTK (MER proto-oncogene, tyrosine kinase)
- MST1R (macrophage stimulating 1 receptor)
- NEDD9 (neural precursor cell expressed, developmentally down-regulated 9)
- NGF (nerve growth factor)
- NTF3 (neurotrophin 3)
- NTF4 (neurotrophin 4)
- RYK (receptor like tyrosine kinase)
- SH2D6 (SH2 domain containing 6)
- SHC2 (SHC adaptor protein 2)
- SHC3 (SHC adaptor protein 3)
- SHC4 (SHC adaptor protein 4)
- STYK1 (STY kinase 1)
- TIE1 (tyrosine kinase with immunoglobulin like and EGF like domains 1)

Genes annotated directly: involved in, IEA; IBA (12):
ALK, CSF1R, DDR1, DDR2, EPHA1, EPHA2, MET, NTRK1, NTRK3, PDGFRA, PDGFRB, ROS1

Genes annotated directly: involved in, IBA (8):
- YES1 (YES proto-oncogene 1, Src family tyrosine kinase)
- LCK (LCK proto-oncogene, Src family tyrosine kinase)
- FRK (fyn related Src family tyrosine kinase)
- HCK (HCK proto-oncogene, Src family tyrosine kinase)
- FGR (FGR proto-oncogene, Src family tyrosine kinase)
- LOC119865729 (tyrosine-protein kinase Srms-like)
- BLK (BLK proto-oncogene, Src family tyrosine kinase)
- SRMS (src-related kinase lacking C-terminal regulatory tyrosine and N-terminal myristylation sites)

Shown not to apply (1):
- ROR1 (receptor tyrosine kinase like orphan receptor 1): involved in, IBA

Further genes annotated to more specific terms (179):
GHR, NGEF, ADRA2A, EFNA4, JAK3, A0A8I3PVL9, SHCBP1, EREG, SULF1, APC, PDPK1, FGF23, AKT1S1, GIGYF1, CTNNB1, TBX2, HRAS, MAP2K1, NOG, DGKQ, A0A8I3NHF3, DAB2IP, PDGFA, SACK1A, APPL1,
FGF19, EGF, FGF22, NRTN, LOX, FGF4, ADRA2B, GP6, STAT3, SOS1, STAT6, PIK3CD, CDK5R1, AREG, FGF17, LOC100856339, A1BG, FER, VEGFD, ZNF106, NRP2, GIGYF2, CEP57, MTCL2, AKT3,
TRIM71, CPNE3, GSK3B, FGF5, PTPRJ, CSF2RA, GABPA, FLRT1, VEGFC, IGF1, PIK3R1, IQGAP1, GDF15, GFRAL, GFRA1, VEGFA, PRICKLE1, IRS4, ANGPT1, STXBP4, SOS2, TGFA, ANKS1A, EFNB1, PLAT,
A0A8I3MWM5, JAK2, GRB14, ABL1, PDK4, A0A8I3Q597, PLCG1, EPHB1, FGFRL1, FGF20, C2CD5, DNAI1, NFATC4, FGF8, KL, FGF1, GDNF, FOXO4, GSK3A, NCK1, NRP1, HBEGF, SOX9, FGF10, GPLD1,
NDEL1, RAPGEF2, RAF1, SLC31A1, PIGR, COL4A2, LOC119864770, GRB10, STAT5A, PDGFB, CAV2, LOC100683481, RELA, SOCS5, FGF16, BRAF, INS, CHN1, HAP1, FGF9, EFNA2, MAPK1, RASA1, FGF6, PDK2,
PSPN, HGF, PRKD2, MUC20, NRG2, CHURC1, NUS1, VEGFB, TYK2, GAREM1, HDAC6, EFNA5, NCK2, IRS1, RARRES2, A0A8I3S197, CHRD, LOC100686341, ZFYVE27, NPR2, MYOC, UBASH3B, EFNA3, BTC, SOCS7,
JAK1, PDGFRL, PDGFD, GFRA4, MAP2K5, EPGN, PDGFC, PGF, NRG3, EFNB2, ANGPT2, EFNB3, FGF3, SULF2, PIK3R2, NR4A3, ANKS1B, FGF21, EFNA1, FLRT3, GFRA2, A0A8I3MXZ2, MVP, FOXC2, VIL1,
PTPN1, FLRT2, FOXO1, GH1

GO term: cell surface receptor protein tyrosine kinase signaling pathway
The series of molecular signals initiated by an extracellular ligand binding to a receptor on the surface of the target cell where the receptor possesses tyrosine kinase activity, and ending with the regulation of a downstream cellular process, e.g. transcription.
Identifier: GO:0007169
Synonyms: transmembrane receptor protein tyrosine kinase signalling pathway
Parent terms: is a enzyme-linked receptor protein signaling pathway
Child terms with annotated genes: insulin receptor signaling pathway (40); fibroblast growth factor receptor signaling pathway (35); brain-derived neurotrophic factor receptor signaling pathway (3); glial cell-derived neurotrophic factor receptor signaling pathway (11); collagen-activated tyrosine kinase receptor signaling pathway (5); vascular endothelial growth factor signaling pathway (15); Kit signaling pathway (2); ERBB signaling pathway (42); platelet-derived growth factor receptor signaling pathway (17); insulin-like growth factor receptor signaling pathway (14); vascular endothelial growth factor receptor signaling pathway (13); neurotrophin TRK receptor signaling pathway (5); hepatocyte growth factor receptor signaling pathway (3); ephrin receptor signaling pathway (35); Tie signaling pathway (2); growth hormone receptor signaling pathway (12)
